16818636-TableS3
Homo sapiens, Harmonizome dataset GeneSigDB Published Gene Signatures

Study: PMID:16818636
Link: http://genesigdb.org/genesigdb/signaturedetail.jsp?signatureId=16818636-TableS3
Set type: PubMedID
Association: gene-PubMedID associations by PubMedID of publication reporting gene signature
Measurement: association by data aggregation

Genes (354):
ABCB1, ADAM19, ADAM9, ADCYAP1, ADGRA2, ADGRE3, ADGRG3, ADORA3, ADRB1, AKAP13, ALDH1A1, ALDH2, ALOX5, AMFR, AMMECR1, ANGPT1, ANKRD29, ANTXR1, AP1S2, APOC1, ARHGAP18, ARPC5, ASB2, ATP10D, ATP6V0D2,
ATP7B, AUTS2, BCL2, BCL6, BDNF, BPI, C1QA, C1QB, C1QC, C5AR1, CALB1, CAMK1D, CAPZA2, CAVIN2, CCDC126, CCL23, CCR7, CD14, CD163, CD1A, CD1E, CD200R1, CD24P4, CD9, CDC42,
CDH1, CDH8, CEACAM6, CEACAM8, CEBPE, CELA2B, CHI3L1, CHST2, CLEC2B, CLEC4A, CLEC5A, CLEC7A, CLU, CMBL, CNKSR3, COLEC12, CORO2A, CR1, CREB5, CRISP3, CST1, CST7, CTSB, CTSG, CUX1,
CXCL1, CXCL3, CXCL5, CYBB, CYTL1, DAB2, DACH1, DDIT4, DDX60, DEFA3, DEFA4, DEFB1, DENND11, DENND6B, DHRS3, DLC1, DNAJC3, DNAJC6, DOCK4, EIF2AK2, ELOVL7, EMP1, ENC1, ENPP2, ENTPD1,
EPAS1, EPSTI1, ETNK1, ETS1, EXT1, F2R, F5, FAT1, FCAR, FCGR2B, FCGR2C, FCN1, FGF18, FHL2, FLT3, FOLR3, FOXC1, FPR1, FPR3, FYB1, GAD1, GASK1B, GBP1, GCH1, GDF15,
GDPD1, GJA1, GJA4, GLIPR2, GLUL, GPNMB, GPR18, GPR34, GSDME, GXYLT2, GZMB, HBB, HBBP1, HBD, HERC5, HERC6, HIC1, HIPK1, HK3, HLA-DQA1, HOPX, HOXA3, HOXA5, HOXA7, HOXB3,
HRH4, HS3ST3B1, HSD11B1, HTR2C, HTRA1, HVCN1, IDO1, IFI27, IFI44, IFI44L, IFI6, IFIH1, IFIT1, IFIT2, IFIT3, IFIT5, IFITM1, IFNGR1, IGFBP4, IGLL1, IL10, IL1R2, IL22RA2, IL3RA, IL5RA,
IL7R, IRF7, IRX3, ISG15, ISYNA1, ITGAM, ITM2A, JAZF1, JCHAIN, JUN, KCNMA1, KLF1, KLF2, KNL1, KRT18, KRT86, LAMP5, LCP2, LFNG, LGALS12, LGALS3BP, LGMN, LTBP3, LXN, LY6E,
MAF, MAP7, MARCHF1, MARCO, ME1, MECOM, MEF2C, MEIS1, MIR155, MMP1, MMP12, MMP14, MMP9, MRC1, MS4A2, MTSS1, MX1, MX2, MYCN, MYCT1, MYH10, NAP1L5, NCF2, NDRG2, NEGR1,
NEK1, NIBAN1, NIPBL, NKTR, NMU, NOG, NPL, NR4A2, NRP1, OAS1, OAS2, OAS3, OLFM3, OLIG1, OR7E24, OSBPL6, P2RY10, PADI2, PADI4, PALLD, PAX2, PCDH9, PCSK5, PDK4, PID1,
PLA2G7, PLBD1, PLD4, PNPLA1, PPBP, PPP1R14A, PPP1R1B, PPP1R3B, PRDM2, PRKAR2B, PRNP, PRSS23, PTCD1, PTGS2, PYROXD2, RAB27B, RAB30, RAB3C, RAP1A, RAP2A, RAPGEF2, RAPH1, RBM11, RBPMS, REN,
REXO2, RHAG, RHOBTB1, RHOH, RIGI, RNASE1, RNF213, RPS6KA2, RPS6KA5, RSAD2, RXFP1, S100A12, S100A8, S100A9, S100B, S100P, SDSL, SERPINA1, SERPINB1, SGK1, SLAMF8, SLC11A1, SLC12A8, SLC16A6, SLC16A7,
SLC26A11, SLC27A6, SLC28A3, SLC30A7, SLC40A1, SLC41A2, SLC6A13, SLC7A7, SLCO2B1, SLPI, SMIM24, SNX21, SOBP, SOX4, SPINK2, SPMIP5, SPNS3, SPOCK1, SPTA1, SRPX, SRSF6, ST6GALNAC5, ST8SIA1, STAC, STAT1,
TAL1, TCERG1, TDO2, TEX15, TGFBI, TGM5, THBS1, TM6SF1, TMCC3, TMEM163, TMEM33, TMT1B, TNFAIP6, TPSAB1, TRAT1, TSC22D1, TSLP, TSPAN15, TSPAN2, TTC28, TUBB2A, TYRP1, UHMK1, USP18, UTS2,
XAF1, ZDHHC19, ZMYM2, ZNF503
